# protein kinase 5 complex

Organism: Homo sapiens
Source: Gene Ontology annotations
Aspect: cellular component
Evidence codes: IEA electronic annotation; IPI physical interaction

A protein complex that has protein serine/threonine kinase activity; in mammals composed of catalytic subunit CDK5 and regulatory subunits CDK5R1 or CDK5R2. Contrary to its gene symbol, CDK5 is not cyclin-dependent.

Genes annotated directly (3):
- CDK5 (cyclin dependent kinase 5): part of, IPI PMID:15689152; IPI PMID:16039528; IEA
- CDK5R1 (cyclin dependent kinase 5 regulatory subunit 1): part of, IPI PMID:15689152; IPI PMID:16039528; IEA
- CDK5R2 (cyclin dependent kinase 5 regulatory subunit 2): part of, IEA

Identifier: GO:0016533
Parent terms: is a serine/threonine protein kinase complex
